# positive regulation of oxidative phosphorylation

Organism: Sus scrofa
Source: Gene Ontology annotations
Aspect: biological process
Evidence codes: IEA electronic annotation

Any process that activates or increases the frequency, rate or extent of oxidative phosphorylation.

Genes annotated directly (3):
- NUPR1 (nuclear protein 1, transcriptional regulator): involved in, IEA
- SIRT3 (sirtuin 3): involved in, IEA
- VCP (valosin containing protein): involved in, IEA

Identifier: GO:1903862
Synonyms: positive regulation of respiratory-chain phosphorylation; up regulation of oxidative phosphorylation; up regulation of respiratory-chain phosphorylation; up-regulation of oxidative phosphorylation; up-regulation of respiratory-chain phosphorylation; upregulation of oxidative phosphorylation
Parent terms: is a regulation of oxidative phosphorylation; is a positive regulation of cellular respiration
Regulates: positively regulates oxidative phosphorylation
